Set: Organelle biogenesis and maintenance
Species: Homo sapiens
Database: Harmonizome dataset Reactome Pathways 2014
Link: http://www.reactome.org/PathwayBrowser/#/R-HSA-1852241
Set type: pathway

Genes (320):
MARK4, OFD1, GFM1, MRPL13, CEP192, EXOC4, NCOA6, CDK1, GABPA, IFT81, BBS1, KIF3C, CEP76, BBS7, AKAP9, SEPTIN2, ACTR1A, MTIF3, MRPS22, MRPS21, MRPS17, TFAM, HDAC6, MRPL46, YWHAG,
KIF24, NEK2, MRPL41, MRPL39, PRKAB2, NINL, MRPL52, TMEM216, ATAT1, PRKAG2, NR1D1, MRPS11, IFT172, SSNA1, CREB1, IFT70A, CEP72, MRPS30, NCOR1, YWHAE, MRPL23, SCLT1, EXOC5, PPARA, MRPL16,
CEP164, MEF2C, MRPL42, BBS4, CARM1, PPRC1, MAPK14, ARL3, MRPL54, TRIP11, HCFC1, HDAC3, CEP290, MRPL36, ARF4, SMARCD3, UNC119B, MRPS18C, CAMK4, MRPS25, CEP89, MRPS6, MRPS26, MTIF2, TTC21B,
EXOC1, CEP78, MRPL34, MRPS10, IFT74, HELZ2, MRPL20, EXOC7, MRPL38, CYS1, MRPL14, BBIP1, TUBG1, CEP250, DYNLL2, NPHP3, LZTFL1, DCTN2, MRPL45, WDR19, DYNLRB1, MRPL35, KIF17, PCM1, MRPL10,
MRPS18B, NEDD1, MRPL17, DYNC2LI1, TCTN2, HAUS2, PPARGC1A, CEP83, NDE1, IFT56, ARL13B, TCP1, SIRT3, NRF1, ODF2, INPP5E, MRPS9, MRPS24, CEP97, MRPL2, PKD2, IFT57, CHD9, KGD4, MRPS31,
IFT25, MRPL44, SMO, RAB8A, DAP3, MRPL55, B9D2, POLG2, DYNLT2, PRKAG3, PRKAA2, CEP131, CCT5, CHCHD1, NPHP1, KIF3B, MRPL12, TCTN3, PCNT, TCTN1, FBF1, MRPL19, KIFAP3, MRPS16, MRPL4,
IFT43, TUBB, MTERF1, SSTR3, SDCCAG8, MAPK11, CNGB1, PRKAB1, IQCB1, RXRA, MRPL11, TTBK2, CCT4, MRPS28, EXOC3, IFT52, NCOA2, TUBA4A, MRPL28, CALM1, TFB1M, CNTRL, NCOA1, DYNLRB2, MRPL9,
CYCS, C2CD3, DYNC2I2, PPP2R1A, B9D1, MRPS15, TSFM, RPGRIP1L, IFT54, ESRRA, CEP57, RHO, DYNC2H1, POLRMT, MRPL58, GFM2, CSNK1E, MCHR1, ATF2, CETN2, EXOC6, MRPL48, PRKAR2B, CCT2, MRPS35,
MRPS34, MRPL32, TUFM, TUBA1A, MRPL43, DYNC1H1, CCT8, DYNC2I1, MTFMT, ASAP1, MRPS33, MRPL15, PRKACA, CCT3, PAFAH1B1, ALAS1, MRPL18, IFT70B, PDE6D, MRPL37, GABPB1, MRPL49, MRPS23, IFT80, CDK5RAP2,
CC2D2A, TBL1XR1, GBF1, MRPL33, MRPS12, PRKAG1, SFI1, IFT88, DYNLT2B, BBS2, BBS5, MRPL53, CNGA2, HSP90AA1, EXOC8, CEP43, IFT22, MTRF1L, GADD45GIP1, IFT46, ALMS1, DCTN1, PLK4, MRPS18A, TMEM67,
CPAP, TBL1X, MRPS7, MKS1, WDR35, PKD1, TFB2M, CNGA4, MRPL21, MRPL50, DYNLT5, DYNC1I2, IFT122, MRPL47, MRPS14, EXOC2, DYNLL1, TGS1, AURKAIP1, MRPL30, MRPL24, NPHP4, MED1, IFT20, ATP5F1B,
TTC8, PTCD3, MRPL3, MRPL1, MKKS, TUBB4A, RP2, MRPL27, MAPRE1, RAB3IP, MRRF, CEP63, IFT140, BBS10, DCTN3, MRPL22, BBS9, CEP162, CEP70, MRPL51, CKAP5, IFT38, TNPO1, ARL6, MRPS5,
CEP41, CEP135, RAB11FIP3, PLK1, IFT27, CREBBP, PPARGC1B, CSNK1D, MEF2D, MRPS27, RAB11A, MAPK12, KIF3A, TUBB4B, BBS12, MRPL40, CLASP1, CEP152, CCP110, SSBP1
